Organism: Homo sapiens
Source: Probes & Drugs

Targets (12):
- GLI1 (GLI family zinc finger 1): biochemical pActivity 5.25
- KCNH2 (potassium voltage-gated channel subfamily H member 2): biochemical pActivity 7.36; cellular pActivity 8.7
- CYP2D6 (cytochrome P450 family 2 subfamily D member 6 (gene/pseudogene)): biochemical pActivity 6.5
- KCNH1 (potassium voltage-gated channel subfamily H member 1): blocker; biochemical pActivity 6.6
- CYP2C19 (cytochrome P450 family 2 subfamily C member 19): biochemical pActivity 4.9
- LMNA (lamin A/C): biochemical pActivity 5.15
- KCNA5 (potassium voltage-gated channel subfamily A member 5): blocker; biochemical pActivity 6.9
- KCNT2 (potassium sodium-activated channel subfamily T member 2): antagonist
- HTT (huntingtin): biochemical pActivity 4.85
- TSHR (thyroid stimulating hormone receptor): biochemical pActivity 4.8
- KCNT1 (potassium sodium-activated channel subfamily T member 1): antagonist
- HIF1A (hypoxia inducible factor 1 subunit alpha): biochemical pActivity 4.9

Compound: CLOFILIUM
